# oxalate transmembrane transporter activity

Organism: Homo sapiens
Source: Gene Ontology annotations
Aspect: molecular function
Evidence codes: IBA biological aspect of ancestor; IDA direct assay; IEA electronic annotation; ISS sequence or structural similarity

Enables the transfer of oxalate from one side of a membrane to the other. Oxalate, or ethanedioic acid, occurs in many plants and is highly toxic to animals.

Genes annotated directly (5):
- SLC26A6 (solute carrier family 26 member 6): enables, IDA PMID:40356774; IBA
- SLC26A2 (solute carrier family 26 member 2): enables, IDA PMID:40356774; IBA
- SLC26A8 (solute carrier family 26 member 8): enables, IDA PMID:11834742; IBA
- SLC26A7 (solute carrier family 26 member 7): enables, IDA PMID:11834742; IBA
- SLC26A1 (solute carrier family 26 member 1): enables, ISS; IBA; IEA

Genes annotated directly: enables, IBA (5):
- SLC26A5 (solute carrier family 26 member 5)
- SLC26A10P (solute carrier family 26 member 10, pseudogene)
- SLC26A9 (solute carrier family 26 member 9)
- SLC26A4 (solute carrier family 26 member 4)
- SLC26A3 (solute carrier family 26 member 3)

Identifier: GO:0019531
Synonyms: oxalic acid transporter activity
Parent terms: is a dicarboxylic acid transmembrane transporter activity
